Disease: Baker-Gordon Syndrome
Species: Rattus norvegicus
Database: Rat Genome Database disease ontology annotations
Description: A neurodevelopmental disorder characterized by infantile hypotonia, ophthalmic abnormalities, moderate to profound global developmental delay, poor or absent speech, behavioral abnormalities, hyperkinetic movements, and EEG abnormalities in the absence of overt seizures. (OMIM)
Identifier: DOID:9008596
Synonyms: BAGOS; INFANTILE HYPOTONIA-OCULOMOTOR ANOMALIES-HYPERKINETIC MOVEMENTS-DEVELOPMENTAL DELAY SYNDROME; NEDIMAE; neurodevelopmental disorder with involuntary movement and abnormal electroencephalogram; SYT1-RELATED CONDITION
Parent terms: is a syndrome; is a Neurodevelopmental Disorders
Evidence codes: ISO sequence orthology

Genes annotated directly (1):
- Syt1 (synaptotagmin 1): ISO from OMIM; ISO from ClinVar PMID:25705886
